Organism: Homo sapiens
Source: ChEA3 tissue library, skin
Content: genes co-expressed with the factor in samples of this tissue

Co-expressed genes (300):
PANK3, ARL5A, ATL2, RAB27B, PELI1, STRN, CXADR, EMB, FHIP1A, ELOVL7, ARAP2, HOOK1, ZNRF2, DSC3, SELENOI, MAP7, SPOPL, APPL1, RELCH, AFDN, FEM1B, MBOAT2, DSG1, FAM135A, ZDHHC20,
RMND5A, ABLIM1, TC2N, DOCK9, PTBP3, HOMER1, OSBPL8, CD2AP, LRRC8B, FBXO45, PPM1L, NIPAL1, FBXO28, GRHL1, RNF144B, DSP, ARFGEF1, ATP11B, PERP, KDM7A, EXOC6B, HIPK3, POF1B, RBM27, MAL2,
TTC39B, TIAM1, C21orf91, MPZL3, IDE, TAF4B, RAB10, CSDE1, GPBP1L1, SACK1B, SP3, TRIM33, GALNT1, EPB41L4B, PPP4R3B, NEBL, LRBA, SCEL, SLC30A1, MED13, CDS1, ELOVL4, ARL5B, YES1, LYPLA1,
HECTD1, TMEM123, HSPA4L, MAPK6, ARHGAP5, USP12, CUL3, TMEM154, ESRP1, SRPK1, ANKRD22, PRRG4, RORA, LGALSL, TJP1, OPA1, DDI2, IPMK, PPM1A, CLCA2, AFTPH, PURB, MPP7, P2RY1, SDR16C5,
FAM110C, TMPRSS11F, MFSD6, JMY, BACH1, SH3BGRL2, HOMER2, YOD1, MAP3K1, MUC15, BRWD1, MAP3K2, ITM2B, NUFIP2, STT3B, PLEKHF2, GUCY2C, UBE3A, RP11-255H23.2, TM9SF3, RAB11A, SPTSSB, DDX3X, SERPINB5, AFF1,
IQGAP1, TP63, AP1AR, PCF11, MIOS, NAB1, GRIP1, MARCHF7, GAB1, ABCA12, LNX2, KLF3, PPM1B, RAPGEF5, TPRG1, PAWR, USP6NL, MIER3, GRHL2, STK26, TMOD3, SLC19A2, FRMD4B, CAPNS2, RDH12,
TPD52, GAN, MEX3C, SLK, MBTD1, CPEB4, CRYBG1, BICD2, PLEKHA1, PATJ, RPL22, SLC44A1, CCSAP, XKRX, WWP1, ZBTB33, PIK3CB, BRWD3, NDFIP2, DSC1, KIAA1671, DICER1, WAPL, PIK3C2G, MAST4,
FZD6, SMAD5, SESN3, ABCD3, KLF5, KIF5B, CMTM6, FOXO1, PGAP1, CCSER2, CNOT6L, EIF4B, DIP2B, ARHGEF12, SCYL2, NECTIN4, GABPA, PARG, HOPX, OXR1, ITPRID2, NCKAP1, ERMP1, CDC50B, BRAF,
SPAG1, CYP39A1, ACOX1, PTGER3, PAIP2B, TRAPPC8, FGFR2, RAB5A, KIF21A, SMARCAD1, ZC3H11A, SLMAP, SCAMP1, RALGAPA1, CTNND1, EPS15, AK4, FBXW7, MIB1, MREG, CDH1, FRYL, SLC28A3, TET2, SREK1IP1,
RAB11FIP1, GSDMA, STK24, CLIP1, IL20RA, ATP7A, LNPEP, EGLN3, GTF2A1, STX6, FBXL3, ATAD2B, AADACL2, CERS3, ADSS2, TET3, CWH43, LRRC1, LGR4, CLPX, ACAP2, LRATD1, BCL11B, PLEKHG1, RBM47,
PPP4R3A, TMEM65, USP25, CLDN1, CERS6, CCDC186, KDM6A, CLINT1, RAP2A, ADTRP, LIPN, BTAF1, ENDOU, VPS4B, NMNAT3, DENND6A, GAREM1, PPP1R14C, CTDSPL2, RAPGEF4, MFAP3L, ESYT3, RETREG1, ATF7IP, SH3RF2,
SPINK5, PAQR3, DENND2C, DUSP16, EXPH5, FLG, YTHDC1, CLCN3, PDZD2, EHF, VAV3, DLG2, DEFB1, ELK4, LIPK, GLTP, CSTA, CCDC6, IL36R, PARD6G, STON2, ZNF658, SELENOP, ZNF24, ZNF711

Transcription factor: ZNF770 (zinc finger protein 770)
